Set: PMC3985196-317853.f1.pdf-47-HOXA10 HOXA10
Species: Homo sapiens
Database: Enrichr library Rummagene transcription factors
Study: PMC3985196
Set type: gene sets mined from supplementary tables of open-access papers
Resource: https://rummagene.com/

Genes (44):
AGTR1, ARRDC4, ARSG, ATP5PO, BGN, CDKL2, CERS6, DAAM2, ELFN2, ERRFI1, FMNL2, GDF6, GPC4, GSAP, HLA-DMB, HOXA11, IGF2BP1, ITGB8, ITPR2, KCNJ2, LTBP2, MGST2, MPP4, NRIP1, P3H2,
PCSK1, PDK3, PMAIP1, PREX1, RAPH1, REP15, RNF125, SKIL, SMO, SMYD3, SSPN, SULF1, TIPARP, TMEM98, TNFRSF10A, TNFRSF10B, TNFRSF10C, TNFRSF10D, ZNF608
